# GOBP_REGULATION_OF_T_HELPER_1_TYPE_IMMUNE_RESPONSE

Organism: Homo sapiens
Source: MSigDB 2026.2.Hs, GO biological process

regulation of T-helper 1 type immune response

Members (34):
IL1B, ARID5A, IL12A, SLAMF1, IL12RB1, TNFSF4, IL18, TBX21, IL1R1, ANXA1, CCL19, IL33R, SLC11A1, SOCS5, ASCL2, IL23A, XCL1, IL27, IL18BP, HAVCR2, IL6ST, CCR2, IL27RA, EBI3, PLA2G4A,
IL12RB2, IL18R1, IL33, CD80, NLRP10, LGALS9, IL12B, JAK3, IL23R

Exact source: GO:0002825
